BL4460 (AATF)
Homo sapiens, Harmonizome dataset NURSA Protein Complexes

Set type: protein complex
Association: protein-protein complex associations by identification of protein in complex recovered using IP-MS
Measurement: protein complex by immuno-precipitation followed by mass spectrometry

Genes (73):
ACTG1, ACTG2, CCT2, CCT3, CCT4, CCT5, CCT6A, CCT7, CCT8, COPZ1, CSTA, DCD, DDX17, DNAH5, DSG1, EEF1A1, EEF1D, EEF1G, EIF4A2, GAPDH, GATAD2B, GOLGA4, H2AC7, HAS1, HDAC1,
HEXIM1, HNRNPK, HSPA1A, HSPA1B, HSPA5, HSPA6, HSPA8, HSPB1, LIMCH1, LMNA, LYZ, MTA2, NDUFV1, NFE2L1, NPM1, PANK4, PCBP1, PCBP2, PCMT1, PCMTD1, PDCL3, RARS1, RBBP4, RBBP7, RPL7,
RPLP0, RPLP2, RPS4X, RUVBL2, SHROOM3, SNRPA1, TARDBP, TCF20, TCP1, TTN, TUBA1C, TUBA3E, TUBA4A, TUBB, TUBB2A, TUBB3, TUBB4B, TUBB6, UBQLN1, VIM, YWHAB, YWHAE, YWHAZ
